microRNA set: glucose transmembrane transport
Species: Mus musculus
Database: miEAA, miRPathDB GO Biological process mature

microRNAs (2):
- mmu-miR-142a-5p
- mmu-miR-186-5p
